GO term: cell redox homeostasis
Species: Sus scrofa
Database: Gene Ontology annotations
Description: Any process that maintains the redox environment of a cell or compartment within a cell.
Identifier: GO:0045454
Parent terms: is a cellular homeostasis
Aspect: biological process
Evidence codes: IBA biological aspect of ancestor; IEA electronic annotation; ISS sequence or structural similarity

Genes annotated directly (4):
- A0A287BCA6: involved in, IBA
- ERO1A (endoplasmic reticulum oxidoreductase 1 alpha): involved in, IEA; ISS
- PRDX6 (peroxiredoxin 6): involved in, IBA
- TXN (thioredoxin): involved in, IBA

Genes annotated directly: involved in, IBA; IEA (4):
KRIT1, PRDX4, PRDX5, TXNDC2

Genes annotated directly: involved in, IEA (34):
CHD6, DIO2, DNAJC10, DNAJC16, ERP44, GCLC, GLRX3, GPX4, NFE2L2, NME8, NXN, NXNL1, P4HB, PDIA2, PDIA3, PDIA4, PDIA5, PDIA6, PDILT, PRDX3, QSOX1, QSOX2, SCO2, SELENOS, SEPHS1,
TMX1, TMX3, TXN2, TXNDC11, TXNDC12, TXNDC15, TXNDC5, TXNDC8, TXNDC9

Genes annotated directly: involved in, IEA; IBA (5):
- GSR (glutathione-disulfide reductase)
- PRDX2 (peroxiredoxin 2)
- TXNRD1 (thioredoxin reductase 1)
- TXNRD2 (thioredoxin reductase 2)
- TXNRD3 (thioredoxin reductase 3)
